microRNA set: ACF complex (GO:0016590)
Species: Mus musculus
Database: miEAA, GO Annotations indirect mature

microRNAs (1):
- mmu-miR-99a-5p
